Organism: Homo sapiens
Source: DISEASES (Jensen lab), knowledge channel; confidence from 1 to 5

Genes annotated directly (1):
- PRNP: confidence 4, AmyCo | confidence 5, MedlinePlus

Genes annotated directly: confidence 4, AmyCo (9):
APCS, APOE, APP, C1QA, C1QB, C1QC, C3, YWHAE, YWHAZ

Term: prion disease
A brain disease that is characterized by brain damage resulting from the abnormal folding, clumping and accumulation of cellular proteins in the brain induced by prion proteins.
Identifier: DOID:649
Synonyms: Prion-Associated Disorders; prion disease pathway; prion diseases; Prion Induced Disorder; Prion-Induced Disorders; Prion Protein Disease
Parent terms: is a neurodegenerative disease; is a Central Nervous System Infections; is a brain disease
Child terms with annotated genes: fatal familial insomnia (1); Creutzfeldt-Jakob disease (8); Gerstmann-Straussler-Scheinker syndrome (3); kuru (1)
